Gene list: cyclin-dependent protein serine/threonine kinase inhibitor activity
Species: Homo sapiens
Database: Harmonizome dataset GO Molecular Function Annotations
Description: Stops, prevents or reduces the activity of a cyclin-dependent protein serine/threonine kinase. (Gene Ontology, GO_0004861)
Link: http://amigo.geneontology.org/amigo/term/GO:0004861
Set type: molecular function
Association: gene-molecular function associations from curated gene annotations
Measurement: association by literature curation

Genes (12):
- CDKN2B (cyclin dependent kinase inhibitor 2B)
- CDKN2C (cyclin dependent kinase inhibitor 2C)
- CDKN2D (cyclin dependent kinase inhibitor 2D)
- KAT2B (lysine acetyltransferase 2B)
- INCA1 (inhibitor of CDK, cyclin A1 interacting protein 1)
- CDKN1C (cyclin dependent kinase inhibitor 1C)
- CASP3 (caspase 3)
- CDKN1A (cyclin dependent kinase inhibitor 1A)
- CDKN1B (cyclin dependent kinase inhibitor 1B)
- CDKN2A (cyclin dependent kinase inhibitor 2A)
- HEXIM1 (HEXIM P-TEFb complex subunit 1)
- HEXIM2 (HEXIM P-TEFb complex subunit 2)
